Organism: Homo sapiens
Source: Probes & Drugs

Targets (5):
- CSNK2A1 (casein kinase 2 alpha 1): biochemical pActivity 4.52
- CSNK2A2 (casein kinase 2 alpha 2): biochemical pActivity 4.52
- CSNK2B (casein kinase 2 beta): biochemical pActivity 4.52
- PRNP (prion protein (Kanno blood group)): cellular pActivity 5.3
- RXFP1 (relaxin family peptide receptor 1): biochemical pActivity 5.05

Compound: PD243193
